Transcription factor: ZNF195 (zinc finger protein 195)
Species: Homo sapiens
Database: ChEA3 tissue library, cervix
Content: genes co-expressed with the factor in samples of this tissue

Co-expressed genes (300):
NAA25, HERC2P9, WDR33, ATR, TAF1D, MARCHF6, CCNT2, SETD6, ATM, CREBZF, ETNK1, CCT6A3P, BIRC6, SRSF10, ZBTB37, GEN1, AHCTF1, SPIN3, TTC14, SREK1, MDN1, SLC11A2, MRE11, TUT4, VPS13C,
EIF4A2, CEP295, RIF1, BTAF1, TAS2R15P, HPS4, ZBED5, ALG10B, OTUD3, SCML1, SLC25A36, ZDBF2, NR2C2, MGA, ZDHHC17, WDR11, TAS2R14, PCNX1, KNTC1, CCDC14, NUP98, VPS13A, SHPRH, SCAI, CSPP1,
FNBP4, EIF3FP1, SCO1, ZNF300, PTCD3, TAS2R19, HERC2P3, CCDC66, TRPM7, TAS2R31, ANAPC5, RP11-107K17.2, CCAR1, CCT6A2P, PNPLA3, SMCHD1, PTPN4, ANAPC1, REV1, SLC4A7, ZNF621, IQCB1, MPHOSPH9, FAM76B, TAS2R63P,
ATAD1, ANKRD36, NUDT13, POLQ, SNX18P1Y, ESYT3, PPHLN1, DDX17, CLASP2, CNTNAP4, DNAJC10, HERC2P2, NOL8, SYT17, AC064850.4, TARBP1, RP11-1070B7.3, PRTG, PRPF39, TAS2R50, DGKE, PTBP2, USP34, DCAF13P3, ENOSF1,
RNPC3, MTBP, FANCB, RP11-56B16.1, AL356585.1, AL356585.2, RNF138P1, SMG1P3, AC005042.2, NF1, LBHD1, MON2, CPLANE1, EZH1, PHLPP2, RP11-578F21.1, HECTD2, AHSA2P, WEE1, TLL1, RYKP1, WDR35, TAS2R30, ARID2, S100PBP,
PMS1, ZYG11A, EFCAB13, RP11-75A9.3, DMTF1, MRPS25, SHTN1, RP11-39E3.5, RP11-30L15.4, PTCD2, RBM39, HSPA8P19, SMG1P2, GGNBP2, RANBP17, SLC2A11, NABP1, TTC19, SPICE1, ZNF623, TRAF5, SCAF11, CHD1, YAF2, RANBP2,
RCOR3, RBM12B, ICE1, TAS2R18P, SACS, MED17, UBR2, MACF1, TMEM161B, WDR27, VN2R10P, PRP4K, PCF11, CD46, TSEN2, PRR14L, BRWD1, KCTD9P1, CCDC144BP, FAN1, TNPO1P1, KLHL15, MPP3, GPR135, BDP1,
PARP6, UGGT2, PRKDC, TAS2R4, ANKRD10, ZNF324, CHD9, ZNF451, ZCCHC8, RRAGB, THOC1, TAS2R20, EFHC1, GOLGA8B, SMG1P4, AC092881.1, CCNL2, SFMBT1, ZNF714, UBR3, IRGQ, ZNF248, RP11-619A10.1, ASPM, LETMD1,
MYO19, SMG1, TMEM181, USH2A, SNX18P25, ANKRD36C, RP11-508N12.3, RP11-401G5.1, RGPD8, FAM227A, SRD5A1, CPSF6, HSPBAP1, VWDE, UBN2, TCTN1, OR7E162P, SMYD4, SLC35F5, PHF14, CCDC93, KANSL2, RBM22P4, RP11-343C2.10, CHD6,
CEP95, ZNF81, EWSR1, SMG1P5, RP11-491H9.3, PDE10A, MLH3, SUPT7L, RBM15, FAM156A, RP11-556O9.4, TADA2A, EDRF1, TAF4B, RIMKLB, SCML2, USP9X, OSGEP, TRMU, ACACA, CLDN20, ENTPD4, STAG3L5P, ALMS1, KRT8P39,
REV3L, NHLRC2, DDHD1, DDX5, RP11-603K19.1, THADA, AL354822.1, TRIM66, ZNG1F, EIF5P2, TAS2R46, POTEI, DCP2, UBR5, SRSF2, RP11-176H8.1, ZNF695, HELLS, INTS4, MPV17, RP11-123N4.4, ERCC6L2, RP11-173G21.1, RP11-674I16.2, SARM1,
ORC4, RP11-506H20.2, RBM6, USP24, C2CD5, MATR3, AC011330.5, SPG11, MCM8, PPM1L, AC093838.4, C1GALT1P1, RP11-680L20.1, CEP83, DMD, MSH5, TRA2B, CLHC1, POGLUT2P1, ZNF780A, LUC7L, TRNT1, RP11-445J14.1, HMGB3P21, PGAP1
